Relations of Homo sapiens UBA5 in curated interaction databases, through Pathway Commons

UBA5 interacts with ACOX1 (IntAct/BioGRID) [PMID 28514442, 33961781]; ADAMTS1 (BioGRID) [PMID 33961781]; ALDH2 (IntAct/BioGRID) [PMID 20562859]; ALDH7A1 (IntAct/BioGRID) [PMID 20562859]; ALYREF (BioGRID) [PMID 22939629]; ANP32E (IntAct/BioGRID) [PMID 26496610]; APEH (IntAct/BioGRID/HPRD) [PMID 16189514]; APEX1 (BioGRID) [PMID 28986522]; ATG101 (IntAct/BioGRID) [PMID 20562859]; ATP6V1D (IntAct/BioGRID) [PMID 28514442, 33961781]; BOLL (IntAct/BioGRID) [PMID 26186194, 28514442, 33961781]; C10orf88 (BioGRID) [PMID 33961781]; C1QTNF2 (BioGRID) [PMID 33961781]; CARTPT (BioGRID) [PMID 33961781]; CBR1 (IntAct/BioGRID) [PMID 20562859]; CBS (BioGRID) [PMID 22863883]; CCT8 (BioGRID) [PMID 22939629]; CDC20B (IntAct/BioGRID) [PMID 26186194, 28514442, 33961781]; CDC5L (IntAct/BioGRID) [PMID 20467437]; CFTR (IntAct) [PMID 36012204]; COPB2 (IntAct/BioGRID) [PMID 20562859]; CRMP1 (IntAct/BioGRID) [PMID 28514442, 33961781]; CYTH1 (IntAct/BioGRID) [PMID 26496610]; DBNL (BioGRID) [PMID 22863883]; DDX17 (IntAct/BioGRID) [PMID 26496610].
UBA5 interacts with DDX39A (BioGRID) [PMID 20562859]; DST (BioGRID) [PMID 35831314]; DUSP13A (BioGRID) [PMID 27432908]; DUSP13B (BioGRID) [PMID 27432908]; ECHS1 (BioGRID) [PMID 20562859]; EIF2S1 (BioGRID) [PMID 35831314]; EIF3A (IntAct/BioGRID) [PMID 20562859]; ENSA (BioGRID) [PMID 33961781]; EP300 (BioGRID) [PMID 33742100]; ERC1 (BioGRID) [PMID 35831314]; ESR2 (BioGRID) [PMID 29509190]; ETFA (IntAct/BioGRID) [PMID 20562859]; FARSB (BioGRID) [PMID 20562859]; FASN (BioGRID) [PMID 33961781]; FGL1 (IntAct/BioGRID) [PMID 26186194, 28514442, 33961781]; FKBP4 (IntAct/BioGRID) [PMID 20562859]; GABARAP (IntAct) [PMID 20562859]; GABARAPL1 (IntAct) [PMID 20562859]; GABARAPL2 (IntAct/BioGRID/HPRD) [PMID 16189514, 20562859, 21900206, 25416956, 28514442, 32296183 and 1 more]; GANAB (IntAct/BioGRID) [PMID 20562859]; GAPDHS (IntAct/BioGRID) [PMID 28514442, 33961781]; GOLGA1 (IntAct/BioGRID) [PMID 26496610]; GSTO1 (IntAct/BioGRID) [PMID 20562859]; HADH (IntAct/BioGRID) [PMID 20562859]; HERC5 (BioGRID) [PMID 35671810].
UBA5 interacts with HK1 (BioGRID) [PMID 22863883]; HNF4A (BIND) [PMID 14988562]; HSD17B4 (IntAct/BioGRID) [PMID 20562859]; HSP90B1 (IntAct/BioGRID) [PMID 20562859]; HSPA1A (BioGRID) [PMID 32687490]; HSPA1B (BioGRID) [PMID 32687490]; HSPA7 (BioGRID) [PMID 32687490]; HSPE1 (IntAct/BioGRID) [PMID 26496610]; IPP (IntAct/BioGRID) [PMID 26496610]; JPT2 (IntAct/BioGRID) [PMID 26496610]; KLHL8 (IntAct/BioGRID) [PMID 28514442, 33961781]; LAP3 (BioGRID) [PMID 20562859]; LRRK2 (IntAct) [PMID 31046837]; LTA4H (IntAct/BioGRID) [PMID 20562859]; MAP1LC3B (IntAct) [PMID 20562859]; MAP1LC3C (IntAct) [PMID 20562859]; MCM2 (IntAct/BioGRID) [PMID 20562859]; MOGS (IntAct/BioGRID) [PMID 26496610]; MREG (IntAct/BioGRID) [PMID 26186194, 28514442, 33961781]; MRPL17 (IntAct/BioGRID) [PMID 26496610]; MZT2A (IntAct/BioGRID) [PMID 26496610]; NAA15 (BioGRID) [PMID 20562859]; NAE1 (BioGRID) [PMID 26344197]; NCBP2 (IntAct/BioGRID) [PMID 26496610]; NSFL1C (BioGRID) [PMID 22863883].
UBA5 interacts with NTNG1 (BioGRID) [PMID 33961781]; NUDCD1 (BioGRID) [PMID 22863883]; OGT (BioGRID) [PMID 32994395]; P4HA1 (IntAct/BioGRID) [PMID 26496610]; PA2G4 (IntAct/BioGRID) [PMID 20562859]; PARP6 (BioGRID) [PMID 22863883]; PDCD6IP (IntAct/BioGRID) [PMID 20562859]; PECR (IntAct/BioGRID) [PMID 26186194, 28514442, 33961781]; PGK1 (IntAct/BioGRID) [PMID 20562859]; PGM1 (IntAct/BioGRID) [PMID 20562859]; PKD1P1 (BioGRID) [PMID 21516116]; PLIN3 (BioGRID) [PMID 22863883]; PNMA1 (IntAct/BioGRID) [PMID 26186194, 28514442, 33961781]; PPP1R9B (BioGRID) [PMID 33961781]; PRDX3 (IntAct/BioGRID) [PMID 26496610]; PRKCA (BioGRID) [PMID 33961781]; PSMD2 (IntAct/BioGRID) [PMID 20562859]; PSPC1 (BioGRID) [PMID 35271311]; REXO5 (IntAct/BioGRID) [PMID 28514442, 33961781]; RNF20 (BioGRID) [PMID 33961781]; RPL32 (BioGRID) [PMID 35271311]; RPS16 (BioGRID) [PMID 35271311]; RPS28 (IntAct/BioGRID) [PMID 26496610]; S100A2 (BioGRID) [PMID 33961781]; SARS1 (IntAct/BioGRID) [PMID 20562859].
UBA5 interacts with SFXN1 (IntAct/BioGRID) [PMID 20562859]; SH3GLB2 (IntAct/BioGRID) [PMID 20562859]; SHMT2 (IntAct/BioGRID) [PMID 20562859]; SLX4 (IntAct) [PMID 19596235]; SNAP29 (BioGRID) [PMID 33961781]; SND1 (IntAct/BioGRID) [PMID 20562859]; SNW1 (IntAct/BioGRID) [PMID 20467437]; STIP1 (BioGRID) [PMID 33239621]; TARS1 (IntAct/BioGRID) [PMID 20562859]; TBL1X (BioGRID) [PMID 33961781]; THTPA (BioGRID) [PMID 22939629]; TP53RK (IntAct/BioGRID) [PMID 28514442, 33961781]; TRIM67 (BioGRID) [PMID 36215168]; UBE2D2 (BioGRID) [PMID 29643511]; UBE2K (BioGRID) [PMID 17825256]; UBE2L3 (BioGRID) [PMID 29643511]; UFC1 (IntAct/BioGRID) [PMID 20562859, 24966333, 28514442, 33961781, 35271311]; UFM1 (IntAct/BioGRID) [PMID 15071506, 20562859, 21304510, 24966333, 26496610, 26872069 and 3 more]; UGGT1 (BioGRID) [PMID 35831314]; USP5 (BioGRID) [PMID 22939629]; VAMP3 (BioGRID) [PMID 33961781]; VCP (BioGRID) [PMID 23383273]; XPO1 (BioGRID) [PMID 26673895]; YBX3 (IntAct/BioGRID) [PMID 26496610]; ZNF512B (IntAct/BioGRID) [PMID 26496610].
UBA5 interacts with ZRANB1 (BioGRID) [PMID 35944360].